Organism: Homo sapiens
Source: miEAA, NPInter mature

microRNAs (1):
- hsa-miR-125b-5p

microRNA set: GPRIN1
